Organism: Homo sapiens
Source: singleCellBase
Tissue: Intestine

Markers, PMID 33406409 (7):
ACTG2, ANO1, ETV1, KIT, MYH11, SPON2, TAGLN

Markers, PMID 33406409 (7):
- ACTG2 (actin gamma 2, smooth muscle)
- BMP4 (bone morphogenetic protein 4)
- ITGA8 (integrin subunit alpha 8)
- KIT (KIT proto-oncogene, receptor tyrosine kinase)
- MYH11 (myosin heavy chain 11)
- PDGFRA (platelet derived growth factor receptor alpha)
- TAGLN (transgelin)

Cell type: Interstitial cells, Intestine
Subtypes: Interstitial Cells of Cajal / ICCs; PDGFRA+ cells
Papers: Spatiotemporal analysis of Human intestinal development at single-cell resolution
